NK T cell activation
Homo sapiens, Gene Ontology annotations

The change in morphology and behavior of a mature or immature natural killer T cell resulting from exposure to a mitogen, cytokine, chemokine, cellular ligand, or an antigen for which it is specific.

Identifier: GO:0051132
Synonyms: natural killer T cell activation; natural T cell activation; NK T lymphocyte activation; NK T-cell activation; NK T-lymphocyte activation; NKT cell activation
Parent terms: is a alpha-beta T cell activation
Child terms with annotated genes: NK T cell proliferation (1)
Aspect: biological process
Evidence codes: IBA biological aspect of ancestor; IDA direct assay

Genes annotated directly (10):
- LCK (LCK proto-oncogene, Src family tyrosine kinase): involved in, IDA PMID:37006235
- NCR3 (natural cytotoxicity triggering receptor 3): involved in, IDA PMID:15294952; IDA PMID:18852879; IDA PMID:19528259
- CD44 (CD44 molecule (IN blood group)): involved in, IDA PMID:37006235
- NCR3LG1 (natural killer cell cytotoxicity receptor 3 ligand 1): involved in, IDA PMID:19528259
- LGALS9 (galectin 9): involved in, IDA PMID:37006235
- BAG6 (BAG cochaperone 6): involved in, IDA PMID:18852879
- CLEC2A (C-type lectin domain family 2 member A): involved in, IBA
- CLEC2D (C-type lectin domain family 2 member D): involved in, IBA
- CLEC2B (C-type lectin domain family 2 member B): involved in, IDA PMID:17057721; IBA
- KLRF1 (killer cell lectin like receptor F1): involved in, IDA PMID:17057721

Further genes annotated to more specific terms (1):
ELF4
